Organism: Homo sapiens
Source: ChEA3 tissue library, urinary
Content: genes co-expressed with the factor in samples of this tissue

Co-expressed genes (300):
FRK AKR1B15 APOL4 KYNU CYB5R4 ZC3H11D ASTN2 SPATA6L ERVW-1 NXNL2 FAM241A B4GALNT2 CFAP69 AL023806.1 SHISA9 TCAF2 PRDM7 CCDC125 POU5F2 ALPK1 TPH2 ALG11 TEX9 ANKRD20A19P ADAM32
CCDC122 ZNF670-ZNF695 DDHD1 LCLAT1 TECRL CCDC169 ATP9B EFCAB3 ZNF493 FAM47E POC1B IGFL4 FAM228B KCNV1 INTU LCN15 SRD5A1 UNC80 C4BPB KIAA1328 EPPIN ZNF480 MTRFR FGF13 ATP10B
GADL1 SPTLC3 CCDC144A STK31 TRAPPC3L RP1-76C18.1 AC073333.1 CDKL5 HTRA4 ODF2L NOPCHAP1 GSTO2 AC008072.1 SLFN12L ZDHHC15 SZT2 WDPCP SULT1B1 FSIP2 ZSCAN30 TMC2 RDH16 TIGD1 TMEM212 EFCAB6
UTS2B STK33 INO80C AP002962.1 PGBD2 HTN1 SLC22A25 ZNF562 NEGR1 SHC4 MIPOL1 HLA-DQA1 OLA1P3 DYNAP KLRD1 RP11-455G16.1 RPAP2 CCDC30 KPNA5 HTN3 SCART1 ZNF471 ABCC9 PCDHA4 ADAMTSL3
RP11-749H20.3 EFHC1 NEDD4 RP11-47I22.4 CCDC83 KIAA2012 MYORG FBXO15 AMN1 RP11-484L7.2 RNASEL PARP15 TMEM182 CCDC90B CYB5R5 ABCA9 GALR1 PATE4 ZNF280D RASEF RP11-536C10.3 CTD-2311M21.2 ASB3 ARHGAP15 VNN3P
MYLK3 ZNF37A CTD-2554C21.2 TPM3P9 CYP3A5 KCNE4 C12orf76 CAPS2 ZNF519 REL POTEC ADGB LINC02898 CYP46A1 CSMD3 TOGARAM2 CLN5 ACOT11 RGSL1 WHAMMP2 SFT2D2 NFX1 RPL3L ZNF788P TBC1D8B
WFDC1 RABGAP1L AC009060.1 AL136097.1 TRIM4 PPIP5K2 REDIC1 RP11-453N18.1 POU6F2 CHP2 WHAMMP3 UGGT2 TTC7B RP5-1000K24.2 SERPINA10 CCDC144NL DLEU1 IQCF3 PDE6A WTIP ZNF611 LDHAL6CP ZNF585A GLIPR1L2 ZNF429
ASB4 KCNB1 RP11-10O17.1 ZNF470 RP11-124L9.2 C8orf34 ZNF780A TEX35 EYS GCSAML ZNF37BP TPRXL RP11-74M13.4 RP11-460G11.2 ZNF333 ARHGEF9 STK3 RP11-15J10.8 ZNF200 DELEC1 ATXN3 DNAJC10 RP11-9J18.1 PUS7L EFCAB5
MAB21L3 LHFPL5 ACSBG1 BCAS3 NAPG SPINK9 FNTA COL28A1 USP33 SOD2 CSPG4P12 TFPI CECR7 CHRM5 OPHN1 CTCFL CRACR2A ADCY2 PGM5P2 GOLGA2P5 RP11-308D16.2 SIDT1 NPAP1 PPP5D1P TTC34
FAM186A HELB ACSF3 CASP10 REXO1L1P NWD1 AC017081.1 AC017081.3 C12orf60 CATSPERB PEAK1 ZNF571 ZNF365 CFLAR FTO CMSS1 HNRNPA1P54 TBC1D29P RP5-1063M23.3 GYG2P1 CNGB1 SPATA31G1 CA5B SULT1C5P ZNF285
VPS13B HLA-L TBCK FAM135B DPY19L2P2 KRABD5 ZNF717 RP11-169L17.3 NAALADL2 GRAMD4P3 CFAP92 TRIM66 AAK1 MOSPD2 B3GAT1 AC000367.1 KCTD18 TMEM236 RP11-619A10.1 CLLU1 POFUT3 MLANA TTC6 SLC22A20P TESPA1
SLCO1A2 RPS4XP5 CIITA TET2 B4GALT4 ZNF506 ZPBP2 RP11-402K9.1 RP11-646I6.3 FAM227B CYSLTR1 L2HGDH RP11-1023L17.2 AVL9 NADSYN1 C4orf36 TRIM38 TACC2 DNAH3 EPS15P1 RP11-1023L17.1 GVQW1 ADGRE2 ACP6 GLB1L3

Transcription factor: KLF8 (KLF transcription factor 8)
